Organism: Homo sapiens
Source: miEAA, miRTarBase mature

microRNAs (34):
hsa-let-7a-5p, hsa-let-7b-5p, hsa-let-7c-5p, hsa-let-7d-5p, hsa-let-7e-5p, hsa-let-7f-5p, hsa-let-7g-5p, hsa-let-7i-5p, hsa-miR-1914-5p, hsa-miR-202-3p, hsa-miR-3177-5p, hsa-miR-339-5p, hsa-miR-375-3p, hsa-miR-4287, hsa-miR-4303, hsa-miR-4328, hsa-miR-4458, hsa-miR-4469, hsa-miR-4500, hsa-miR-4649-3p, hsa-miR-4677-3p, hsa-miR-4685-3p, hsa-miR-4713-5p, hsa-miR-4777-3p, hsa-miR-5008-3p,
hsa-miR-629-3p, hsa-miR-6737-3p, hsa-miR-6800-3p, hsa-miR-6867-3p, hsa-miR-7113-3p, hsa-miR-7157-3p, hsa-miR-7162-3p, hsa-miR-875-5p, hsa-miR-98-5p

microRNA set: PAFAH2
